microRNA set: Squamous cell carcinoma lung
Species: Homo sapiens
Database: miEAA, MNDR precursor

microRNAs (21):
hsa-let-7i, hsa-mir-101-1, hsa-mir-101-2, hsa-mir-125a, hsa-mir-126, hsa-mir-140, hsa-mir-15a, hsa-mir-182, hsa-mir-185, hsa-mir-193a, hsa-mir-19a, hsa-mir-205, hsa-mir-20a, hsa-mir-210, hsa-mir-224, hsa-mir-30a, hsa-mir-30b, hsa-mir-30d, hsa-mir-486-1, hsa-mir-650, hsa-mir-661
